Organism: Homo sapiens
Source: Harmonizome dataset PFOCR Pathway Figure Associations 2024
Set type: pathway
Association: protein-pathway associations extracted from figures in published literature
Measurement: association by literature curation

Genes (10):
- ATM (ATM serine/threonine kinase)
- ATR (ATR checkpoint kinase)
- MRE11 (MRE11 double strand break repair nuclease)
- MSH2 (mutS homolog 2)
- PARP1 (poly(ADP-ribose) polymerase 1)
- RAD50 (RAD50 double strand break repair protein)
- UNG (uracil DNA glycosylase)
- WRN (WRN RecQ like helicase)
- XRCC1 (X-ray repair cross complementing 1)
- XRCC4 (X-ray repair cross complementing 4)

Gene set: PMC2660918__F2
Hypothetical model for the end-joining mechanisms during CSR (Pathway Figure Optical Character Recognition, )
Study: PMC2660918
Link: https://pfocr.wikipathways.org/figures/PMC2660918__F2.html
